Mouse 93 Sst
Mus musculus, Enrichr library Allen Brain Atlas 10x scRNA 2021

Set type: marker genes of a cell type
Resource: https://portal.brain-map.org/

Up-regulated or higher (35):
- Lurap1l (leucine rich adaptor protein 1-like)
- Ccdc138 (coiled-coil domain containing 138)
- Akap5 (A kinase anchor protein 5)
- Barx2 (BarH-like homeobox 2)
- Arl5a (ADP-ribosylation factor-like 5A)
- Fam3c (FAM3 metabolism regulating signaling molecule C)
- Gm1604a (predicted gene 1604A)
- Dock7 (dedicator of cytokinesis 7)
- Gm16083 (predicted gene 16083)
- Lama4 (laminin, alpha 4)
- Asxl3 (ASXL transcriptional regulator 3)
- Cpne5 (copine V)
- Cdh4 (cadherin 4)
- Miga1 (mitoguardin 1)
- Ctxn2 (cortexin 2)
- Gm17276 (predicted gene, 17276)
- Sfrp2 (secreted frizzled-related protein 2)
- Oxtr (oxytocin receptor)
- Eef1e1 (eukaryotic translation elongation factor 1 epsilon 1)
- 2210016L21Rik (RIKEN cDNA 2210016L21 gene)
- Bcl9 (B cell CLL/lymphoma 9)
- Fchsd2 (FCH and double SH3 domains 2)
- Gsdme (gasdermin E)
- Adcyap1r1 (adenylate cyclase activating polypeptide 1 receptor 1)
- Ugdh (UDP-glucose dehydrogenase)
- Cct4 (chaperonin containing TCP1 subunit 4)
- Fez1 (fasciculation and elongation protein zeta 1)
- Unc13c (unc-13 homolog C)
- Pcdh18 (protocadherin 18)
- Rab39a (RAB39A, member RAS oncogene family)
- Gnai2 (G protein subunit alpha i2)
- Il34 (interleukin 34)
- Tmtc4 (transmembrane and tetratricopeptide repeat containing 4)
- Pygo1 (pygopus 1)
- Zfp428 (zinc finger protein 428)

Down-regulated or lower (19):
- Arpp21 (cyclic AMP-regulated phosphoprotein, 21)
- Baiap2 (brain-specific angiogenesis inhibitor 1-associated protein 2)
- Brinp1 (bone morphogenic protein/retinoic acid inducible neural specific 1)
- Cacna2d1 (calcium channel, voltage-dependent, alpha2/delta subunit 1)
- Csmd3 (CUB and Sushi multiple domains 3)
- Dab1 (disabled 1)
- Elmod1 (ELMO/CED-12 domain containing 1)
- Fam81a (family with sequence similarity 81, member A)
- Fry (FRY microtubule binding protein)
- Gabra1 (gamma-aminobutyric acid type A receptor subunit alpha 1)
- Gabrb2 (gamma-aminobutyric acid type A receptor subunit beta 2)
- Itpr1 (inositol 1,4,5-trisphosphate receptor 1)
- Kcnj3 (potassium inwardly-rectifying channel, subfamily J, member 3)
- Lrp1b (low density lipoprotein-related protein 1B)
- Lrrc4c (leucine rich repeat containing 4C)
- Lrrtm3 (leucine rich repeat transmembrane neuronal 3)
- Msra (methionine sulfoxide reductase A)
- Olfm1 (olfactomedin 1)
- Ptk2b (PTK2 protein tyrosine kinase 2 beta)
